Organism: Homo sapiens
Source: miEAA, miRTarBase mature

microRNAs (18):
hsa-miR-4758-5p, hsa-miR-505-3p, hsa-miR-331-3p, hsa-miR-99a-5p, hsa-miR-8081, hsa-miR-5089-3p, hsa-miR-1238-5p, hsa-miR-7-1-3p, hsa-miR-1909-5p, hsa-miR-421, hsa-miR-511-3p, hsa-miR-3065-5p, hsa-miR-4272, hsa-miR-7159-5p, hsa-miR-7-2-3p, hsa-miR-4658, hsa-miR-6790-5p, hsa-miR-182-3p

microRNA set: CBWD1
